# 5-formyltetrahydrofolate cyclo-ligase activity

Organism: Danio rerio
Source: Gene Ontology annotations
Aspect: molecular function
Evidence codes: IBA biological aspect of ancestor; IEA electronic annotation

Catalysis of the reaction: 5-formyltetrahydrofolate + ATP = 5,10-methenyltetrahydrofolate + ADP + H+ + phosphate.

Genes annotated directly (1):
- mthfs (5,10-methenyltetrahydrofolate synthetase (5-formyltetrahydrofolate cyclo-ligase)): enables, IEA; IBA

Identifier: GO:0030272
Parent terms: is a cyclo-ligase activity
